# histone arginine deiminase activity

Organism: Danio rerio
Source: Gene Ontology annotations
Aspect: molecular function
Evidence codes: IMP mutant phenotype

Catalysis of the reaction: H2O + histone 3 L-arginyl = histone 3 L-citrullyl + NH4+, resulting in histone citrullination.

Genes annotated directly (1):
- padi2 (peptidyl arginine deiminase, type II): enables, IMP PMID:32328635

Identifier: GO:0140794
Synonyms: histone-arginine deiminase activity
Parent terms: is a protein-arginine deiminase activity; is a histone modifying activity
